# PMC9789686-bcd-20-0183 supp1.xlsx-Down-Down Regulated Genes

Organism: Homo sapiens
Source: Enrichr library Rummagene signatures
Set type: gene sets mined from supplementary tables of open-access papers
Resource: https://rummagene.com/

Labelled down (675):
HAX1 SLC30A4 RGCC GPR174 THEM5 CTAGE1 NFATC4 NR1I2 CACNA2D4 PYCR1 NLRP4 LPO APOBEC3G TIFA CHST7 RASSF6 TRPV6 LAT2 ODF1 ENO3 SYNGR4 DLG3 DYNC1I1 PHGDH RCAN1
YARS1 ONECUT1 COXFA4L2 HDAC6 CALCOCO2 GABRB2 RGSL1 GDPD1 PLEK CCDC171 RBPJL OSBPL6 BORCS8-MEF2B COLEC11 TFAP2A ELAPOR2 HSD17B6 PTPN22 ENAM ENPP2 FAM117B SYNE1 CDKN1A CCNB1IP1 CSTA
MAP2K5 BICRAL ECI1 TMEM268 ZFAND1 MMP14 NFIL3 JMY ANKRA2 HOXB9 TMEM40 RELB ULK1 SOCS7 CFAP58 ACSM3 ST6GAL2 SPTBN4 WNT10A ISL2 NFATC2 RLBP1 SLC12A3 TSEN15 SLC12A8
XKRX NEUROD2 DDIT4 ALPK1 CPNE4 FBXO40 NELL1 DMC1 WARS1 GRM1 ARNT2 OR13J1 BIRC7 CEBPG RASA4 KCNMB4 KLKB1 TBL1X LONP1 BORCS5 LHFPL1 HCK JDP2 SEL1L PELI3
TRAF1 DRAM2 RGS16 NOVA2 CTH RRM2 LMO4 BACE2 RASGRP3 YEATS4 TENT5C COL14A1 FAM107B RAB11FIP4 KBTBD11 HESX1 MNX1 CD55 CLTRN NLGN2 ERC2 MOCOS RNF187 ATAD3C ATP1A2
KCNH8 CLCA4 PKNOX2 LY75 MND1 GAL3ST4 TNNI2 PABPC1L FBXO43 TARDBP ZNF518B SNTB1 ZNF536 SLC8A3 EPRS1 ACAP1 TUBE1 S100Z AKNA CDYL2 TMEM232 ASNS TM6SF1 MS4A13 A2M
EIF2S2 FBXO27 TNIK SESN2 XPOT CTAGE15 IL15RA FBXO48 TNRC18 LHB FUT1 KICS2 IGIP EFEMP2 FFAR3 TBX4 KIAA0040 APOBEC3B BRME1 CHAC1 CTRB2 MIA2 WDSUB1 CALCA FBXO4
RBP2 ARHGAP23 SLC7A1 DPYSL2 GOT1 ARHGAP26 FABP6 ESRP1 ZNF600 ATF5 SLC7A11 ZXDB GRB10 THEM6 PDE7B SLAIN1 CERCAM ANGPTL6 CNTN4 ALPK2 FZD2 RIN1 MLLT3 CBR4 RIMS3
BRSK1 DOK5 SLC6A9 RIDA GNAO1 HSPB6 TLCD4 PHYHD1 RSPH3 LY75-CD302 ODAD1 EIF4EBP1 DHRS2 CYP2R1 GGTLC2 RNF125 PTPRU ITGAE CFAP92 CARS1 TNFRSF9 KLF9 ABCA6 TCTN1 P2RX4
FAS FAM78A TOR4A TCEAL7 BEST1 TRIM2 IDO2 PLLP KDM7A ISG20 MAP2K6 ST8SIA4 MPP7 HSPG2 CCNB3 RAB39B RBM11 EVI2B ABCD2 GDAP1L1 PKN1 MFAP5 ANKRD53 GGTLC3 PMAIP1
PRX MMP1 GPR63 DNASE2 CCL22 CCPG1 NOS1AP GRPEL2 CGB5 FZD7 MASP1 CARD10 KLHL32 EDEM1 RECK CCN6 CCDC71L RGMB UGT3A2 GGTLC1 PDCD4 CEBPB ZXDA BBC3 AMACR
TGM2 TCEA1 EXOSC8 ETV5 RPGR SLC4A5 HSPA13 NARS1 WNT5A USP2 RNF157 INPP5B PRSS8 EML6 MR1 ETHE1 TEX9 VASH2 SLC39A9 CREB3L4 LPP KCTD13 GJB6 CGB8 RAD9B
MYBPC1 CDC25C TSPYL1 SLC38A2 TRIB3 DDB2 CGB3 PIWIL2 MEIS1 CHRNB4 SELL PDE4D SYNGR3 PLA2G2D GRIN2B RGS3 IL2RA TBC1D8 TP53I11 GGPS1 VLDLR MAST1 FRAS1 EIF1 SOAT2
PGPEP1 C5 SLC25A30 ASS1 WNK4 IFNB1 NHSL1 CTAGE9 AIG1 PLEKHA7 KCND1 AICDA INHBE COL9A3 JCHAIN TCAF2C ITGAL ALDH2 SLC7A7 GPRC5C CGB2 ARHGEF17 KLHL29 ATAD3A P2RX1
TAC4 MAEL KIF21B HAPSTR1 KRT7 CTAGE6 ATF3 IARS1 KIZ DPP4 DEPTOR CNOT12 TSPAN18 CKB IRF2BPL ACTN3 HRK C1R TNNC1 TSPAN33 BSPRY ZBTB8A SLC35E4 NTNG1 MORN4
TAGAP ZFP90 ZNF516 STAMBPL1 CD48 SLC7A5 MCC EML5 TBC1D16 P3H3 KDM4A FXYD4 HCAR3 CTAGE8 APOL6 CCBE1 SIRT3 LOXL2 TSC22D3 IL23A CD5 SERPINA9 BUD31 RASA4B SNPH
SKIDA1 USP13 RTBDN TIGIT TMCC3 ARHGAP40 BACH2 UNC5B LDHC MATN4 MTHFD2 CADPS ULBP2 PRSS16 SYNPO2 FSHR GALNT3 ALDH1L2 ULBP1 ELL2 PPM1M TREML2 LRATD2 TSPO BCAT1
TMEM156 TRAF3IP2 FGR HEPHL1 HASPIN USHBP1 PSPH BATF3 RHBDD1 ASTL FAM221B SPRY1 ZCCHC8 CGB7 BEND6 CLGN ABHD4 RUFY4 LRP11 FAM184A OPLAH RUMY3 ZNF575 FBP1 ZNF275
CBX4 SHMT2 EEF1A2 TNFSF14 FCRLB FLT1 GPR19 NKX2-5 MBNL2 PIP5KL1 SLC3A2 SORBS1 RUMY2 SLC43A1 SLC67A1 TNC PRPH FGF21 HCAR2 RASIP1 STX11 ZC3H6 COPZ2 FAM53A MTHFD1L
NFASC REEP6 ACTN2 MYL2 RUNX2 CTAGE4 XBP1 HINT2 NAALADL1 PAH INAVA GPR42 SMTNL1 ANO8 MASP2 MAP6 ATP6V1E2 NKX3-2 ADM2 UGT3A1 SAMSN1 TARS1 NLRP6 NCAM1 TBX6
PLTP RAB33A MIF4GD AGA NOD2 TMEM245 LRRC28 MYH6 APLF PLEKHH3 RHOD GGT1 ZNF493 TTC22 RFX3 PAG1 CALCRL PLOD2 SPNS3 HLCS SLC30A3 S100A4 MEF2B ZBED3 SH2B3
RUMY4 SLC60A1 HOXA4 TFF1 STEAP1 BCL6B RAB30 CGB1 ODAD4 PRKAG2 KLHL13 CTPS2 ANKRD22 ADA APOBEC3F CAMSAP3 TNFRSF17 SEC31B CXADR EIF4EBP3 FKBP10 KLHDC9 LRP2 NT5M IFRD1
SRD5A1 ANK2 FAM227B SPATA7 EPX FAM187B AARS1 NRN1L PDLIM3 VEGFA MPP1 AP3M2 TNFAIP6 GGT3P MPP4 SMOX GGT2P KATNAL2 ACSM1 SEMA4A ACCSL CD3D SLC1A5 ERN1 PSAT1
APOBEC3D KLHDC7B ULBP3 NUDT8 OSCAR FYN NXPH4 SH3BP2 PCSK4 ZGRF1 ZDHHC19 PDIK1L P2RY4 VSIG10L COL4A2 REM1 TMEM109 RTN2 TGFB3 KDM6B TLR7 ATP23 CDC42EP1 SMIM45 COLGALT2
SMIM24 TMEM267 GPT2 CBS DCT DDIT3 FERMT2 AFAP1L2 TCAF2 TMEM154 TNFSF8 TBL1Y TNNI3 KCNE5 AMT TMEM88 CXCL11 KRT18 PAK3 ZNF25 SLC18B1 RCN1 INHBC PCK2 CCNG2
ROBO3 LOXL3 SAMD13 BEX1 CCT6B CCDC110 PRDM12 SPECC1 LRRIQ4 JSRP1 NFKB2 ELFN1 ATP1A3 PMS2 CTRB1 FXYD1 STEAP1B IMPA2 RANBP3L MZB1 PTPRF PRSS27 SYTL1 TAPT1 CTNNA2
PAQR8 SH2D3C APOBEC3H C1RL HMGN5 NFE2L1 TCP11L2 MARCKS TOX2 TSPYL6 HEBP1 CCDC149 GSE1 GLI2 RUMY1 LRP1 CHMP4C BEX2 CCM2L RNF208 GATA3 GMDS RDM1 POC1B ATAD3B

Study: PMC9789686
